Organism: Arabidopsis thaliana
Source: Plant Cistrome DAP-seq (O'Malley et al. 2016) (part 1 of 3)
Assay: DAP-seq on PCR-amplified, unmethylated leaf genomic DNA
Peaks: 22666
Target rule: peak summit from 1,000 bp upstream to 200 bp downstream of the gene start

Genes with a peak near their start (7620):
2-Cys Prx B, 3BETAHSD/D1, 5PTase12, A/N-InvD, AAC2, AAE1, AAE15, AAE2, AAE3, AAE5, AAE7, AAP4, AAP6, AAP8, AAPT1, AAT1, AATP1, ABA1, ABAP1, ABCA1, ABCA11, ABCB12, ABCB14, ABCB2, ABCB29,
ABCB7, ABCB9, ABCC11, ABCC12, ABCC14, ABCC4, ABCE3, ABCF1, ABCG12, ABCG17, ABCG18, ABCG23, ABCG30, ABCG32, ABCG34, ABCG39, ABCG42, ABCG43, ABCG5, ABCG8, ABCG9, ABCI12, ABCI17, ABCI18, ABCI21,
ABF1, ABF2, ABF3, ABF4, ABI1, ABIL1, ABP1, ABS2, ACA2, ACA3, ACA5, ACA7, ACAT2, ACC1, ACD11, ACD5, ACDO1, ACHT4, ACHT5, ACL5, ACO3, ACP4, ACR8, ACR9, ACS11,
ACS4, ACS6, ACT4, ACT9, ACX1, ACX2, ACX3, ACX4, ACX5, ADA2B, ADCL, ADF10, ADF11, ADF2, ADF5, ADK1, ADNT1, ADR1, ADR1-L3, ADS1, ADT2, ADT5, AFB2, AFB3, AFB4,
AFB5, AFH14, AFR, AG, AGAL1, AGAL2, AGD11, AGD6, AGD9, AGL102, AGL14, AGL15, AGL17, AGL18, AGL19, AGL20, AGL23, AGL28, AGL33, AGL34, AGL38, AGL41, AGL42, AGL46, AGL61,
AGL67, AGL72, AGL79, AGL80, AGL85, AGL86, AGL95, AGO1, AGO2, AGP16, AGP21, AGP24, AGP27, AGP30, AGP41, AGP5, AGP9, AHL1, AHL19, AHP2, AIG1, AIL7, AIM1, AIR9, AIRP1,
AIRP2, AK-LYS1, AKINBETA1, AKR2, AL2, AL3, AL4, AL7, ALA1, ALAAT2, ALB1, ALB3, ALD1, ALDH11A3, ALDH2B4, ALDH2B7, ALIS1, ALKBH2, ALN, ALP, ALY1, ALY3, AMR1, AMT1;1, AMT2,
AMY3, AN, AN3, ANAC026, ANAC087, ANK, ANK6, ANN5, ANNAT1, ANNAT4, ANNAT7, AO1, AOC1, AOC2, AOP1, AOR, AOX1D, AP3, APA1, APC10, APC11, APC6, APD2, APE2, APEM9,
APG10, APG12B, APG7, APG8A, APK4, APL4, APO1, APR3, APRL5, APRR2, APRR6, APS1, APS4, APT1, APT2, APT3, APX5, AR781, ARA1, ARABIDILLO-2, ARAD1, ARCK1, AREB3, ARF13, ARF16,
ARF17, ARF6, ARF8, ARFA1E, ARFB1C, ARGAH1, ARI10, ARI11, ARI16, ARI5, ARI8, ARL, ARL2, ARO2, ARP9, arpc2b, ARR11, ARR3, ARR4, ARR9, ArRABA1h, AS2, ASD1, ASE3, ASG1,
ASG2, ASG3, ASN1, ASP3, ASP5, ASY3, AT-HF, AT-HSFA5, AT-HSFB2B, AT1G01170, AT1G01180, AT1G01225, AT1G01240, AT1G01250, AT1G01471, AT1G01490, AT1G01830, AT1G01840, AT1G01880, AT1G01890, AT1G01990, AT1G02210, AT1G02305, AT1G02350, AT1G02360,
AT1G02370, AT1G02380, AT1G02540, AT1G02550, AT1G02575, AT1G02590, AT1G02610, AT1G02620, AT1G02760, AT1G02770, AT1G02810, AT1G02952, AT1G03100, AT1G03103, AT1G03210, AT1G03220, AT1G03230, AT1G03320, AT1G03590, AT1G03610, AT1G03620, AT1G03687, AT1G03720, AT1G03730, AT1G03820,
AT1G03890, AT1G03920, AT1G04040, AT1G04140, AT1G04171, AT1G04360, AT1G04380, AT1G04390, AT1G04420, AT1G04470, AT1G04480, AT1G04490, AT1G04500, AT1G04555, AT1G04625, AT1G04650, AT1G04660, AT1G04684, AT1G04700, AT1G04778, AT1G04830, AT1G04910, AT1G05085, AT1G05090, AT1G05140,
AT1G05150, AT1G05291, AT1G05310, AT1G05370, AT1G05450, AT1G05520, AT1G05577, AT1G05650, AT1G05660, AT1G05730, AT1G05770, AT1G05780, AT1G06020, AT1G06030, AT1G06050, AT1G06060, AT1G06100, AT1G06148, AT1G06210, AT1G06360, AT1G06420, AT1G06440, AT1G06450, AT1G06580, AT1G06630,
AT1G06645, AT1G06650, AT1G06760, AT1G06890, AT1G07100, AT1G07135, AT1G07210, AT1G07220, AT1G07310, AT1G07590, AT1G07680, AT1G07690, AT1G07700, AT1G07750, AT1G07930, AT1G07985, AT1G08180, AT1G08230, AT1G08315, AT1G08350, AT1G08390, AT1G08440, AT1G08580, AT1G08590, AT1G08750,
AT1G08800, AT1G08900, AT1G08985, AT1G09010, AT1G09130, AT1G09157, AT1G09260, AT1G09330, AT1G09390, AT1G09400, AT1G09460, AT1G09500, AT1G09510, AT1G09680, AT1G09750, AT1G09870, AT1G09890, AT1G09900, AT1G09980, AT1G10000, AT1G10140, AT1G10280, AT1G10350, AT1G10380, AT1G10490,
AT1G10586, AT1G10610, AT1G10640, AT1G10660, AT1G10717, AT1G10720, AT1G10740, AT1G10747, AT1G10770, AT1G10980, AT1G11070, AT1G11090, AT1G11100, AT1G11110, AT1G11125, AT1G11145, AT1G11175, AT1G11185, AT1G11210, AT1G11220, AT1G11230, AT1G11300, AT1G11370, AT1G11380, AT1G11572,
AT1G11700, AT1G11765, AT1G11770, AT1G11915, AT1G11920, AT1G11925, AT1G12080, AT1G12190, AT1G12230, AT1G12310, AT1G12320, AT1G12330, AT1G12423, AT1G12440, AT1G12450, AT1G12470, AT1G12490, AT1G12530, AT1G12570, AT1G12660, AT1G12665, AT1G12800, AT1G12805, AT1G12850, AT1G12855,
AT1G12960, AT1G12990, AT1G13340, AT1G13448, AT1G13460, AT1G13605, AT1G13607, AT1G13609, AT1G13610, AT1G13650, AT1G13670, AT1G13680, AT1G13720, AT1G13755, AT1G13810, AT1G13920, AT1G13940, AT1G14010, AT1G14020, AT1G14170, AT1G14180, AT1G14185, AT1G14200, AT1G14205, AT1G14210,
AT1G14225, AT1G14240, AT1G14260, AT1G14315, AT1G14430, AT1G14455, AT1G14518, AT1G14590, AT1G14640, AT1G14686, AT1G14710, AT1G14755, AT1G14930, AT1G14940, AT1G15002, AT1G15010, AT1G15015, AT1G15045, AT1G15120, AT1G15290, AT1G15330, AT1G15470, AT1G15590, AT1G15600, AT1G15610,
AT1G15640, AT1G15650, AT1G15670, AT1G15730, AT1G15740, AT1G15890, AT1G16080, AT1G16170, AT1G16180, AT1G16260, AT1G16270, AT1G16310, AT1G16350, AT1G16450, AT1G16510, AT1G16560, AT1G16840, AT1G17030, AT1G17147, AT1G17200, AT1G17285, AT1G17300, AT1G17345, AT1G17400, AT1G17410,
AT1G17450, AT1G17540, AT1G17545, AT1G17620, AT1G17744, AT1G17820, AT1G17850, AT1G17860, AT1G17940, AT1G18090, AT1G18180, AT1G18265, AT1G18390, AT1G18470, AT1G18485, AT1G18700, AT1G18735, AT1G18780, AT1G18820, AT1G18830, AT1G18871, AT1G18990, AT1G19000, AT1G19010, AT1G19160,
AT1G19170, AT1G19200, AT1G19230, AT1G19330, AT1G19340, AT1G19373, AT1G19394, AT1G19396, AT1G19397, AT1G19450, AT1G19530, AT1G19550, AT1G19600, AT1G19660, AT1G19680, AT1G19710, AT1G19740, AT1G19835, AT1G19860, AT1G19960, AT1G20030, AT1G20070, AT1G20120, AT1G20132, AT1G20135,
AT1G20220, AT1G20240, AT1G20250, AT1G20300, AT1G20360, AT1G20430, AT1G20490, AT1G20520, AT1G20691, AT1G20735, AT1G20790, AT1G20880, AT1G20910, AT1G20967, AT1G20970, AT1G21010, AT1G21065, AT1G21090, AT1G21327, AT1G21370, AT1G21380, AT1G21475, AT1G21500, AT1G21528, AT1G21530,
AT1G21550, AT1G21560, AT1G21580, AT1G21590, AT1G21610, AT1G21695, AT1G21722, AT1G21830, AT1G21835, AT1G21920, AT1G22065, AT1G22067, AT1G22100, AT1G22110, AT1G22120, AT1G22170, AT1G22180, AT1G22190, AT1G22330, AT1G22403, AT1G22480, AT1G22550, AT1G22570, AT1G22630, AT1G22651,
AT1G22670, AT1G22680, AT1G22690, AT1G22700, AT1G22890, AT1G23037, AT1G23050, AT1G23149, AT1G23150, AT1G23160, AT1G23170, AT1G23205, AT1G23240, AT1G23250, AT1G23270, AT1G23340, AT1G23350, AT1G23390, AT1G23440, AT1G23650, AT1G23724, AT1G23840, AT1G23910, AT1G23965, AT1G24040,
AT1G24050, AT1G24080, AT1G24130, AT1G24140, AT1G24256, AT1G24300, AT1G24320, AT1G24420, AT1G24440, AT1G24485, AT1G24577, AT1G25230, AT1G25300, AT1G25460, AT1G26208, AT1G26370, AT1G26410, AT1G26420, AT1G26430, AT1G26450, AT1G26520, AT1G26558, AT1G26580, AT1G26610, AT1G26620,
AT1G26665, AT1G26720, AT1G26762, AT1G26796, AT1G26797, AT1G26798, AT1G26800, AT1G26815, AT1G26900, AT1G26916, AT1G26930, AT1G26940, AT1G27040, AT1G27050, AT1G27090, AT1G27100, AT1G27150, AT1G27260, AT1G27270, AT1G27290, AT1G27420, AT1G27660, AT1G27850, AT1G27880, AT1G27930,
AT1G28007, AT1G28040, AT1G28090, AT1G28120, AT1G28180, AT1G28190, AT1G28250, AT1G28260, AT1G28281, AT1G28304, AT1G28305, AT1G28327, AT1G28375, AT1G28400, AT1G28530, AT1G28580, AT1G28630, AT1G28685, AT1G28710, AT1G28750, AT1G28770, AT1G28780, AT1G28815, AT1G29070, AT1G29100,
AT1G29110, AT1G29160, AT1G29220, AT1G29250, AT1G29290, AT1G29310, AT1G29480, AT1G29600, AT1G29640, AT1G29670, AT1G29730, AT1G29785, AT1G29790, AT1G29810, AT1G29820, AT1G29965, AT1G30020, AT1G30050, AT1G30070, AT1G30090, AT1G30130, AT1G30240, AT1G30280, AT1G30350, AT1G30440,
AT1G30470, AT1G30660, AT1G30690, AT1G30720, AT1G30730, AT1G30820, AT1G30830, AT1G30845, AT1G30870, AT1G30890, AT1G30910, AT1G31040, AT1G31050, AT1G31240, AT1G31270, AT1G31300, AT1G31319, AT1G31335, AT1G31490, AT1G31520, AT1G31530, AT1G31660, AT1G31760, AT1G31835, AT1G31870,
AT1G31920, AT1G31940, AT1G31950, AT1G31990, AT1G32030, AT1G32090, AT1G32172, AT1G32280, AT1G32570, AT1G32630, AT1G32650, AT1G32660, AT1G32670, AT1G32700, AT1G32710, AT1G32740, AT1G32760, AT1G32970, AT1G32975, AT1G33010, AT1G33050, AT1G33080, AT1G33100, AT1G33170, AT1G33250,
AT1G33260, AT1G33265, AT1G33420, AT1G33475, AT1G33480, AT1G33600, AT1G33700, AT1G33780, AT1G33820, AT1G33870, AT1G33930, AT1G34070, AT1G34150, AT1G34200, AT1G34220, AT1G34300, AT1G34340, AT1G34380, AT1G34419, AT1G34420, AT1G34570, AT1G34575, AT1G34580, AT1G34640, AT1G35170,
AT1G35180, AT1G35183, AT1G35190, AT1G35210, AT1G35330, AT1G35420, AT1G35430, AT1G35510, AT1G35560, AT1G35610, AT1G35614, AT1G35780, AT1G35890, AT1G36050, AT1G36060, AT1G36150, AT1G36510, AT1G36675, AT1G36730, AT1G36732, AT1G36940, AT1G37007, AT1G37010, AT1G37020, AT1G37162,
AT1G42525, AT1G42700, AT1G42960, AT1G42980, AT1G43040, AT1G43171, AT1G43330, AT1G43665, AT1G43667, AT1G43690, AT1G43770, AT1G44050, AT1G44094, AT1G44130, AT1G44180, AT1G44542, AT1G44770, AT1G44780, AT1G44835, AT1G44941, AT1G44990, AT1G45000, AT1G45015, AT1G45100, AT1G45150,
AT1G45207, AT1G45234, AT1G45243, AT1G45545, AT1G47280, AT1G47317, AT1G47380, AT1G47389, AT1G47410, AT1G47670, AT1G47680, AT1G47730, AT1G47740, AT1G47780, AT1G47830, AT1G48010, AT1G48070, AT1G48080, AT1G48090, AT1G48170, AT1G48190, AT1G48195, AT1G48200, AT1G48230, AT1G48325,
AT1G48390, AT1G48490, AT1G48530, AT1G48540, AT1G48598, AT1G48650, AT1G48780, AT1G48900, AT1G48990, AT1G49010, AT1G49032, AT1G49100, AT1G49110, AT1G49180, AT1G49200, AT1G49260, AT1G49290, AT1G49330, AT1G49405, AT1G49450, AT1G49460, AT1G49650, AT1G49700, AT1G49715, AT1G49730,
AT1G49830, AT1G49832, AT1G49870, AT1G49900, AT1G49960, AT1G49980, AT1G49990, AT1G50000, AT1G50040, AT1G50050, AT1G50060, AT1G50120, AT1G50140, AT1G50160, AT1G50220, AT1G50410, AT1G50470, AT1G50659, AT1G50660, AT1G50870, AT1G50930, AT1G50980, AT1G51040, AT1G51090, AT1G51120,
AT1G51130, AT1G51230, AT1G51250, AT1G51290, AT1G51320, AT1G51400, AT1G51480, AT1G51610, AT1G51650, AT1G51900, AT1G51910, AT1G52000, AT1G52050, AT1G52060, AT1G52070, AT1G52100, AT1G52140, AT1G52155, AT1G52190, AT1G52200, AT1G52220, AT1G52270, AT1G52320, AT1G52325, AT1G52330,
AT1G52342, AT1G52420, AT1G52695, AT1G52700, AT1G52710, AT1G52720, AT1G52730, AT1G52780, AT1G52810, AT1G52820, AT1G52860, AT1G52870, AT1G52990, AT1G53010, AT1G53025, AT1G53035, AT1G53039, AT1G53060, AT1G53163, AT1G53190, AT1G53200, AT1G53210, AT1G53282, AT1G53345, AT1G53350,
AT1G53360, AT1G53400, AT1G53420, AT1G53550, AT1G53560, AT1G53600, AT1G53610, AT1G53640, AT1G53801, AT1G54070, AT1G54095, AT1G54217, AT1G54260, AT1G54410, AT1G54420, AT1G54460, AT1G54500, AT1G54575, AT1G54730, AT1G54770, AT1G54775, AT1G54950, AT1G55152, AT1G55170, AT1G55175,
AT1G55207, AT1G55220, AT1G55230, AT1G55240, AT1G55260, AT1G55525, AT1G55530, AT1G55680, AT1G55760, AT1G55805, AT1G55840, AT1G55980, AT1G56040, AT1G56045, AT1G56050, AT1G56080, AT1G56220, AT1G56230, AT1G56270, AT1G56310, AT1G56418, AT1G56690, AT1G56700, AT1G57550, AT1G57600,
AT1G57710, AT1G57760, AT1G57775, AT1G57777, AT1G57780, AT1G57790, AT1G57850, AT1G58050, AT1G58055, AT1G58060, AT1G58070, AT1G58110, AT1G58120, AT1G58122, AT1G58280, AT1G58390, AT1G59453, AT1G59535, AT1G59690, AT1G59790, AT1G59800, AT1G59850, AT1G59860, AT1G59880, AT1G59920,
AT1G60000, AT1G60010, AT1G60060, AT1G60070, AT1G60080, AT1G60130, AT1G60160, AT1G60230, AT1G60320, AT1G60360, AT1G60410, AT1G60590, AT1G60750, AT1G60890, AT1G60913, AT1G61060, AT1G61065, AT1G61095, AT1G61160, AT1G61230, AT1G61260, AT1G61270, AT1G61280, AT1G61460, AT1G61590,
AT1G61600, AT1G61660, AT1G61667, AT1G61670, AT1G61750, AT1G61860, AT1G61900, AT1G61920, AT1G61930, AT1G61960, AT1G61970, AT1G61980, AT1G62010, AT1G62020, AT1G62045, AT1G62060, AT1G62070, AT1G62130, AT1G62210, AT1G62290, AT1G62301, AT1G62310, AT1G62320, AT1G62410, AT1G62421,
AT1G62422, AT1G62500, AT1G62510, AT1G62520, AT1G62660, AT1G62780, AT1G62863, AT1G62950, AT1G62975, AT1G63010, AT1G63055, AT1G63057, AT1G63105, AT1G63210, AT1G63295, AT1G63410, AT1G63430, AT1G63522, AT1G63530, AT1G63550, AT1G63560, AT1G63570, AT1G63590, AT1G63600, AT1G63610,
AT1G63640, AT1G63770, AT1G63790, AT1G63850, AT1G63860, AT1G64050, AT1G64100, AT1G64235, AT1G64260, AT1G64290, AT1G64320, AT1G64340, AT1G64355, AT1G64420, AT1G64430, AT1G64470, AT1G64490, AT1G64510, AT1G64561, AT1G64600, AT1G64610, AT1G64650, AT1G64710, AT1G64850, AT1G64870,
AT1G64880, AT1G65000, AT1G65050, AT1G65180, AT1G65200, AT1G65210, AT1G65230, AT1G65270, AT1G65295, AT1G65342, AT1G65370, AT1G65490, AT1G65510, AT1G65541, AT1G65570, AT1G65690, AT1G65820, AT1G65870, AT1G65900, AT1G65990, AT1G66000, AT1G66060, AT1G66110, AT1G66173, AT1G66220,
AT1G66250, AT1G66290, AT1G66300, AT1G66310, AT1G66320, AT1G66420, AT1G66430, AT1G66460, AT1G66720, AT1G66790, AT1G66810, AT1G66820, AT1G66850, AT1G66890, AT1G67025, AT1G67060, AT1G67150, AT1G67325, AT1G67330, AT1G67350, AT1G67450, AT1G67455, AT1G67480, AT1G67510, AT1G67590,
AT1G67650, AT1G67660, AT1G67680, AT1G67720, AT1G67780, AT1G67820, AT1G67850, AT1G67865, AT1G67900, AT1G68140, AT1G68240, AT1G68250, AT1G68390, AT1G68490, AT1G68568, AT1G68580, AT1G68630, AT1G68670, AT1G68700, AT1G68845, AT1G68920, AT1G69060, AT1G69090, AT1G69100, AT1G69130,
AT1G69160, AT1G69190, AT1G69250, AT1G69252, AT1G69485, AT1G69526, AT1G69572, AT1G69630, AT1G69650, AT1G69680, AT1G69790, AT1G69828, AT1G69860, AT1G69890, AT1G69980, AT1G70000, AT1G70020, AT1G70030, AT1G70040, AT1G70050, AT1G70080, AT1G70130, AT1G70160, AT1G70180, AT1G70190,
AT1G70270, AT1G70390, AT1G70420, AT1G70581, AT1G70640, AT1G70680, AT1G70740, AT1G70750, AT1G70770, AT1G70780, AT1G70782, AT1G70820, AT1G70860, AT1G71250, AT1G71450, AT1G71680, AT1G71810, AT1G71850, AT1G71970, AT1G71980, AT1G72010, AT1G72060, AT1G72070, AT1G72200, AT1G72430,
AT1G72570, AT1G72580, AT1G72590, AT1G72640, AT1G72645, AT1G72760, AT1G72820, AT1G72880, AT1G72890, AT1G72900, AT1G73110, AT1G73200, AT1G73210, AT1G73350, AT1G73380, AT1G73480, AT1G73510, AT1G73550, AT1G73610, AT1G73660, AT1G73710, AT1G73750, AT1G73850, AT1G73920, AT1G73940,
AT1G74070, AT1G74140, AT1G74330, AT1G74360, AT1G74450, AT1G74458, AT1G74470, AT1G74490, AT1G74510, AT1G74770, AT1G74780, AT1G74800, AT1G74830, AT1G74840, AT1G74870, AT1G74929, AT1G75140, AT1G75180, AT1G75190, AT1G75260, AT1G75360, AT1G75388, AT1G75460, AT1G75510, AT1G75550,
AT1G75560, AT1G75570, AT1G75590, AT1G75600, AT1G75620, AT1G75640, AT1G75650, AT1G75710, AT1G75880, AT1G75960, AT1G75970, AT1G76010, AT1G76110, AT1G76140, AT1G76170, AT1G76185, AT1G76210, AT1G76240, AT1G76290, AT1G76360, AT1G76380, AT1G76530, AT1G76580, AT1G76600, AT1G76720,
AT1G76728, AT1G76740, AT1G76800, AT1G76870, AT1G76954, AT1G76955, AT1G76980, AT1G77020, AT1G77040, AT1G77122, AT1G77145, AT1G77220, AT1G77330, AT1G77460, AT1G77480, AT1G77525, AT1G77530, AT1G77650, AT1G77700, AT1G77746, AT1G77790, AT1G77800, AT1G77855, AT1G77885, AT1G77890,
AT1G77930, AT1G77932, AT1G77940, AT1G78010, AT1G78030, AT1G78060, AT1G78140, AT1G78150, AT1G78170, AT1G78180, AT1G78310, AT1G78450, AT1G78460, AT1G78470, AT1G78476, AT1G78530, AT1G78640, At1g78690p, AT1G78720, AT1G78760, AT1G78820, AT1G78830, AT1G78850, AT1G78860, AT1G78880,
AT1G78882, AT1G78890, AT1G79060, AT1G79130, AT1G79150, AT1G79300, AT1G79570, AT1G79640, AT1G79720, AT1G80130, AT1G80140, AT1G80180, AT1G80280, AT1G80290, AT1G80440, AT1G80630, AT1G80640, AT1G80780, AT1G80831, AT1G80870, AT1G80890, AT1G80950, AT1G80960, AT1G80970, AT2G01023,
AT2G01050, AT2G01240, AT2G01250, AT2G01300, AT2G01330, AT2G01480, AT2G01560, AT2G01580, AT2G01600, AT2G01720, AT2G01755, AT2G01810, AT2G02400, AT2G02410, AT2G02490, AT2G02520, AT2G02590, AT2G02700, AT2G02780, AT2G02870, AT2G02960, AT2G02970, AT2G03000, AT2G03200, AT2G03310,
AT2G03320, AT2G03330, AT2G03390, AT2G03410, AT2G03430, AT2G03460, AT2G03490, AT2G03580, AT2G03630, AT2G03750, AT2G03770, AT2G03850, AT2G03933, AT2G04020, AT2G04034, AT2G04037, AT2G04090, AT2G04190, AT2G04220, AT2G04280, AT2G04360, AT2G04440, AT2G04480, AT2G04690, AT2G04700,
AT2G04750, AT2G04790, AT2G04830, AT2G04850, AT2G04900, AT2G04910, AT2G05160, AT2G05220, AT2G05270, AT2G05310, AT2G05320, AT2G05330, AT2G05510, AT2G05530, AT2G05540, AT2G05635, AT2G05645, AT2G05786, AT2G05790, AT2G05830, AT2G05914, AT2G05920, AT2G05970, AT2G06002, AT2G06090,
AT2G06166, AT2G07020, AT2G07200, AT2G07290, AT2G09388, AT2G09838, AT2G09970, AT2G09990, AT2G10020, AT2G10537, AT2G10920, AT2G10921, AT2G10930, AT2G10965, AT2G10975, AT2G11200, AT2G11271, AT2G11522, AT2G11778, AT2G11851, AT2G11891, AT2G11910, AT2G12405, AT2G12475, AT2G12557,
AT2G12646, AT2G12875, AT2G12900, AT2G12905, AT2G13450, AT2G13547, AT2G13623, AT2G14045, AT2G14080, AT2G14110, AT2G14247, AT2G14290, AT2G14690, AT2G14692, AT2G14700, AT2G14710, AT2G14760, AT2G15000, AT2G15128, AT2G15260, AT2G15320, AT2G15325, AT2G15340, AT2G15360, AT2G15440,
AT2G15560, AT2G15590, AT2G15610, AT2G15695, AT2G15730, AT2G15740, AT2G15830, AT2G15900, AT2G15950, AT2G15960, AT2G16015, AT2G16050, AT2G16190, AT2G16210, AT2G16225, AT2G16250, AT2G16360, AT2G16365, AT2G16380, AT2G16460, AT2G16490, AT2G16630, AT2G16860, AT2G16890, AT2G16900,
AT2G16955, AT2G16960, AT2G16980, AT2G16990, AT2G17010, AT2G17033, AT2G17170, AT2G17305, AT2G17350, AT2G17360, AT2G17410, AT2G17630, AT2G17650, AT2G17710, AT2G17787, AT2G17830, AT2G17845, AT2G17880, AT2G18070, AT2G18110, AT2G18180, AT2G18193, AT2G18196, AT2G18210, AT2G18330,
AT2G18360, AT2G18370, AT2G18420, AT2G18490, AT2G18590, AT2G18600, AT2G18670, AT2G18750, AT2G18830, AT2G18840, AT2G18980, AT2G19050, AT2G19080, AT2G19146, AT2G19180, AT2G19290, AT2G19340, AT2G19350, AT2G19360, AT2G19400, AT2G19410, AT2G19420, AT2G19730, AT2G19740, AT2G19750,
AT2G19780, AT2G19790, AT2G19802, AT2G19890, AT2G20010, AT2G20050, AT2G20170, AT2G20350, AT2G20420, AT2G20463, AT2G20515, AT2G20595, AT2G20597, AT2G20670, AT2G20720, AT2G21010, AT2G21045, AT2G21110, AT2G21120, AT2G21180, AT2G21185, AT2G21187, AT2G21210, AT2G21220, AT2G21250,
AT2G21380, AT2G21420, AT2G21530, AT2G21570, AT2G21580, AT2G21690, AT2G21780, AT2G21930, AT2G21990, AT2G22030, AT2G22060, AT2G22070, AT2G22145, AT2G22200, AT2G22420, AT2G22426, AT2G22482, AT2G22580, AT2G22650, AT2G22660, AT2G22790, AT2G22802, AT2G22805, AT2G22821, AT2G22900,
AT2G22941, AT2G22955, AT2G23020, AT2G23093, AT2G23100, AT2G23110, AT2G23118, AT2G23142, AT2G23148, AT2G23210, AT2G23230, AT2G23348, AT2G23360, AT2G23390, AT2G23690, AT2G23900, AT2G23945, AT2G23970, AT2G24040, AT2G24130, AT2G24240, AT2G24285, AT2G24290, AT2G24440, AT2G24470,
AT2G24480, AT2G24530, AT2G24545, AT2G24550, AT2G24560, AT2G24600, AT2G24670, AT2G24696, AT2G24755, AT2G24830, AT2G24834, AT2G24860, AT2G24870, AT2G24950, AT2G24960, AT2G25150, AT2G25200, AT2G25220, AT2G25280, AT2G25300, AT2G25305, AT2G25330, AT2G25400, AT2G25410, AT2G25450,
AT2G25482, AT2G25500, AT2G25560, AT2G25590, AT2G25605, AT2G25640, AT2G25780, AT2G25890, AT2G25964, AT2G26030, AT2G26190, AT2G26200, AT2G26360, AT2G26370, AT2G26440, AT2G26500, AT2G26610, AT2G26690, AT2G26692, AT2G26695, AT2G26790, AT2G26800, AT2G26810, AT2G26882, AT2G27090,
AT2G27140, AT2G27160, AT2G27180, AT2G27200, AT2G27229, AT2G27310, AT2G27315, AT2G27330, AT2G27430, AT2G27535, AT2G27590, AT2G27650, AT2G27700, AT2G27710, AT2G27730, AT2G27740, AT2G27780, AT2G27800, AT2G27950, AT2G28010, AT2G28030, AT2G28040, AT2G28120, AT2G28220, AT2G28330,
AT2G28426, AT2G28570, AT2G28580, AT2G28590, AT2G28605, AT2G28671, AT2G28680, AT2G28710, AT2G28720, AT2G28780, AT2G28790, AT2G28960, AT2G28970, AT2G28990, AT2G29065, AT2G29263, AT2G29290, AT2G29300, AT2G29310, AT2G29340, AT2G29590, AT2G29620, AT2G29654, AT2G29800, AT2G29930,
AT2G29970, AT2G29995, AT2G30032, AT2G30050, AT2G30090, AT2G30180, AT2G30230, AT2G30300, AT2G30310, AT2G30530, AT2G30600, AT2G30615, AT2G30620, AT2G30660, AT2G30700, AT2G30720, AT2G30740, AT2G30760, AT2G30940, AT2G30985, AT2G30990, AT2G31005, AT2G31018, AT2G31035, AT2G31090,
AT2G31141, AT2G31150, AT2G31218, AT2G31220, AT2G31271, AT2G31370, AT2G31410, AT2G31540, AT2G31550, AT2G31560, AT2G31790, AT2G31820, AT2G31902, AT2G31940, AT2G31945, AT2G31990, AT2G32020, AT2G32030, AT2G32150, AT2G32275, AT2G32280, AT2G32360, AT2G32470, AT2G32500, AT2G32520,
AT2G32550, AT2G32580, AT2G32710, AT2G32788, AT2G32820, AT2G32970, AT2G33051, AT2G33160, AT2G33255, AT2G33390, AT2G33430, AT2G33490, AT2G33550, AT2G33620, AT2G33630, AT2G33640, AT2G33793, AT2G33830, AT2G33930, AT2G33940, AT2G34000, AT2G34030, AT2G34140, AT2G34160, AT2G34185,
AT2G34315, AT2G34340, AT2G34610, AT2G34620, AT2G34670, AT2G34730, AT2G34810, AT2G34840, AT2G35070, AT2G35080, AT2G35090, AT2G35140, AT2G35155, AT2G35170, AT2G35250, AT2G35260, AT2G35290, AT2G35310, AT2G35637, AT2G35680, AT2G35795, AT2G35850, AT2G35880, AT2G35910, AT2G35920,
AT2G36053, AT2G36090, AT2G36210, AT2G36220, AT2G36320, AT2G36325, AT2G36470, AT2G36500, AT2G36560, AT2G36600, AT2G36690, AT2G36695, AT2G36724, AT2G36770, AT2G36780, AT2G36792, AT2G36810, AT2G36815, AT2G36835, AT2G36860, AT2G36885, AT2G36895, AT2G36950, AT2G36970, AT2G37000,
AT2G37020, AT2G37035, AT2G37050, AT2G37070, AT2G37130, AT2G37140, AT2G37150, AT2G37160, AT2G37200, AT2G37220, AT2G37230, AT2G37362, AT2G37370, AT2G37435, AT2G37470, AT2G37478, AT2G37480, AT2G37510, AT2G37580, AT2G37610, AT2G37750, AT2G37820, AT2G37840, AT2G37900, AT2G37910,
AT2G37950, AT2G37960, AT2G37990, AT2G38090, AT2G38180, AT2G38250, AT2G38350, AT2G38410, AT2G38420, AT2G38450, AT2G38480, AT2G38510, AT2G38544, AT2G38550, AT2G38570, AT2G38580, AT2G38690, AT2G38710, AT2G38780, AT2G38790, AT2G38820, AT2G38840, AT2G38870, AT2G38950, AT2G39000,
AT2G39040, AT2G39170, AT2G39210, AT2G39410, AT2G39560, AT2G39630, AT2G39640, AT2G39710, AT2G39725, AT2G39790, AT2G39795, AT2G39870, AT2G39920, AT2G39975, AT2G39980, AT2G40004, AT2G40008, AT2G40110, AT2G40200, AT2G40240, AT2G40316, AT2G40360, AT2G40390, AT2G40400, AT2G40480,
AT2G40500, AT2G40510, AT2G40560, AT2G40570, AT2G40745, AT2G40760, AT2G40815, AT2G40820, AT2G40910, AT2G40995, AT2G41050, AT2G41060, AT2G41120, AT2G41130, AT2G41150, AT2G41178, AT2G41233, AT2G41250, AT2G41600, AT2G41610, AT2G41640, AT2G41670, AT2G41705, AT2G41710, AT2G41730,
AT2G41840, AT2G41870, AT2G41930, AT2G41970, AT2G42030, AT2G42040, AT2G42080, AT2G42100, AT2G42150, AT2G42170, AT2G42240, AT2G42340, AT2G42350, AT2G42360, AT2G42470, AT2G42480, AT2G42485, AT2G42490, AT2G42640, AT2G42835, AT2G42900, AT2G42955, AT2G43018, AT2G43030, AT2G43230,
AT2G43261, AT2G43270, AT2G43320, AT2G43440, AT2G43445, AT2G43470, AT2G43500, AT2G43530, AT2G43550, AT2G43600, AT2G43610, AT2G43660, AT2G43670, AT2G43730, AT2G43740, AT2G43780, AT2G43800, AT2G43850, AT2G43880, AT2G43890, AT2G43930, AT2G44020, AT2G44030, AT2G44120, AT2G44230,
AT2G44380, AT2G44430, AT2G44600, AT2G44730, AT2G44735, AT2G44798, AT2G44820, AT2G44860, AT2G44870, AT2G44920, AT2G45180, AT2G45220, AT2G45260, AT2G45340, AT2G45460, AT2G45720, AT2G45750, AT2G45810, AT2G45840, AT2G46040, AT2G46050, AT2G46060, AT2G46192, AT2G46220, AT2G46250,
AT2G46375, AT2G46550, AT2G46620, AT2G46670, AT2G46995, AT2G47120, AT2G47150, AT2G47320, AT2G47330, AT2G47340, AT2G47350, AT2G47440, AT2G47540, AT2G47550, AT2G47670, AT2G48000, AT2G48030, AT3G01190, AT3G01202, AT3G01230, AT3G01260, AT3G01270, AT3G01300, AT3G01310, AT3G01311,
AT3G01313, AT3G01316, AT3G01326, AT3G01328, AT3G01329, AT3G01430, AT3G01690, AT3G01740, AT3G01750, AT3G01800, AT3G01890, AT3G01960, AT3G01961, AT3G02250, AT3G02290, AT3G02468, AT3G02490, AT3G02555, AT3G02560, AT3G02640, AT3G02645, AT3G02650, AT3G02750, AT3G02840, AT3G03000,
AT3G03240, AT3G03550, AT3G03620, AT3G03670, AT3G03700, AT3G03776, AT3G03990, AT3G04000, AT3G04010, AT3G04020, AT3G04184, AT3G04210, AT3G04220, AT3G04270, AT3G04525, AT3G04560, AT3G04590, AT3G04600, AT3G04640, AT3G04650, AT3G04721, AT3G04854, AT3G04920, AT3G04970, AT3G05100,
AT3G05150, AT3G05160, AT3G05165, AT3G05170, AT3G05193, AT3G05220, AT3G05230, AT3G05300, AT3G05327, AT3G05410, AT3G05440, AT3G05460, AT3G05500, AT3G05685, AT3G05725, AT3G05727, AT3G05741, AT3G05746, AT3G05755, AT3G05835, AT3G05860, AT3G05900, AT3G05905, AT3G05910, AT3G05936,
AT3G05950, AT3G05975, AT3G05980, AT3G05990, AT3G06000, AT3G06070, AT3G06125, AT3G06142, AT3G06150, AT3G06160, AT3G06240, AT3G06320, AT3G06330, AT3G06390, AT3G06530, AT3G06545, AT3G06640, AT3G06690, AT3G06750, AT3G06770, AT3G06778, AT3G06840, AT3G06868, AT3G06895, AT3G06970,
AT3G06980, AT3G07030, AT3G07070, AT3G07090, AT3G07260, AT3G07270, AT3G07273, AT3G07310, AT3G07340, AT3G07380, AT3G07400, AT3G07425, AT3G07540, AT3G07550, AT3G07620, AT3G07660, AT3G07670, AT3G07730, AT3G07760, AT3G08520, AT3G08530, AT3G08600, AT3G08610, AT3G08620, AT3G08650

Regulon: AT5G56840 binding targets
Family: MYBrelated
Product: myb-like transcription factor family protein
GEO sample: GSM1925498
